Cardiac Sarcoidosis
Homo sapiens, Harmonizome dataset DisGeNET Gene-Disease Associations

Link: https://www.disgenet.org/browser/0/1/0/C0392077
Set type: disease
Association: gene-disease associations curated from genetic association studies
Measurement: genetic association by data aggregation from genome-wide association and other genetic association studies

Genes (7):
CALCR CALR HLA-DQB1 LTA SLC6A8 SMUG1 TNF
